Organism: Xenopus tropicalis
Source: Gene Ontology annotations
Aspect: cellular component
Further genes annotated only to more specific terms: 17650
Evidence codes: ND no data

Genes annotated directly (3):
- ndrg3 (NDRG family member 3): is active in, ND
- ndrg2 (NDRG family member 2): is active in, ND
- ndrg4 (NDRG family member 4): is active in, ND

GO term: cellular_component
A location, relative to cellular compartments and structures, occupied by a macromolecular machine. There are three types of cellular components described in the gene ontology: (1) the cellular anatomical entity where a gene product carries out a molecular function (e.g., plasma membrane, cytoskeleton) or membrane-enclosed compartments (e.g., mitochondrion); (2) virion components, where viral proteins act, and (3) the stable macromolecular complexes of which gene product are parts (e.g., the clathrin complex).
Identifier: GO:0005575
Synonyms: cell or subcellular entity; cellular component
Child terms with annotated genes: protein-containing complex (3382); cellular anatomical structure (17565)
